# TNK2 (tyrosine kinase non receptor 2)

Organism: Homo sapiens
Source: KEA3, GTEx.coexp library
Content: genes co-expressed with the kinase across GTEx samples

Co-expressed genes (300):
ABHD8, ACSL6, ACTL6B, ADGRA1, ADGRB1, ADGRB2, ADGRB3, ADGRL1, AGAP2, AGAP3, ALDOC, AP3B2, APBA1, APBA2, APBB1, APC2, ARHGDIG, ARHGEF4, ARNT2, ASIC1, ASIC2, ASPHD1, ASPNAT, ASTN1, ATAT1,
ATCAY, ATP13A2, ATP1B2, ATP6V0A1, ATP6V0E2, B4GALNT4, BAIAP2-DT, BCAN, BEGAIN, BEX1, BEX2, BEX4, BEX5, BRF1, BRINP1, BRINP2, BRSK1, BSN, BTBD2, C2CD2L, CA11, CACNA1B, CACNG7, CADM2, CAMK2B,
CASKIN1, CCDC106, CCDC184, CDIP1, CDK5, CDK5R1, CDK5R2, CELF3, CELF4, CELF5, CEND1, CEP15, CHD5, CHRNB2, CHST10, CIT, CLIP3, CPLX1, CPNE6, CPT1C, CRB1, CRMP1, CRTC1, CSMD1, CSPG5,
CSTPP1, CTNNA2, CTNND2, CTXN2, CYFIP2, DBNDD1, DCLK2, DEAF1, DENND6B, DGKZ, DLG2, DLG4, DLGAP3, DLL3, DPF1, DSCAM, DUSP8, EHMT2, ELFN2, EVI5L, EVL, FAIM2, FAM107A, FAM131A, FAM168A,
FAM169A, FAM171A2, FAM171B, FAM219A, FBLL1, FBXO2, FBXO41, FBXO44, FOXG1, FRRS1L, FSD1, FXYD7, GABBR1, GABRB3, GDAP1, GDAP1L1, GDI1, GNAO1, GNG3, GOLGA7B, GPR162, GPR19, GPR61, GPRIN1, GRIA2,
GRIN1, HAGHL, HCN2, HPCAL4, HSD11B1L, INA, IQSEC2, IQSEC3, JAKMIP2, JPH3, JPH4, KBTBD11, KCNAB2, KCNH3, KCNIP1, KCNJ9, KCNK4, KCNQ2, KIAA0319, KIF1A, KIF1B, KIF3A, KIF3C, KIF5A, KIF5C,
KIFC2, KNDC1, LGI1, LINC00641, LINC01574, LINC01963, LMTK3, LRRC4B, LRRTM2, LSAMP, MANEAL, MAP1A, MAP1LC3A, MAP3K10, MAP6, MAPK10, MAPK8IP2, MAPRE3, MAPT, MCF2L2, MGAT5B, MIAT, MIR124-2HG, MIR9-1HG, MIR9-2HG,
MORN4, MT3, MTSS2, MYPOP, MYT1L, NALF1, NAT14, NCAN, NCS1, NDRG2, NEURL1, NGRN, NIM1K, NLGN3, NOL4, NOVA2, NPM2, NRG3, NRSN1, NRSN2, NYAP1, PACSIN1, PALM, PANX2, PDZD4,
PGBD5, PHACTR3, PHYHIPL, PIANP, PIN1, PNMA3, PNMA8B, PODXL2, PPFIA3, PPP1R3F, PPP1R9B, PPP2R2B, PPP2R2C, PRKAR1B, PRR36, PRRT1, PRRT3, PSD, PTN, PTPRN2, PURG, RAB39B, RAB3A, RALYL, RASL10A,
REEP2, RHBDL1, RIMS4, RIPPLY2, RNF157, RNF187, RNF208, RNFT2, RPS6KL1, RUNDC3A, SAMD14, SCAMP5, SCG3, SCN3A, SEPTIN3, SEPTIN5, SERGEF, SERP2, SEZ6L, SGSM2, SHANK1, SHISA7, SLC22A17, SLC6A1, SLC6A17,
SMIM10L2B, SMIM45, SNCB, SNN, SNPH, SNTG1, SNX32, SPTBN4, STK32C, STMN3, STX1A, SULT4A1, SV2A, SVOP, SYN1, SYNGR3, SYP, SYT11, SYT3, SYT5, TAGLN3, TCEA2, TCEAL2, TCEAL5, TCEAL6,
TERF2IP, TMEM130, TMEM132A, TMEM179, TMEM271, TMEM59L, TNPO2, TNR, TPPP, TSPAN7, TSPOAP1, TTBK1, TTC9B, UNC13A, UNC5A, UNC79, USP11, VAMP2, VSTM2B, WBP2, WDR17, ZBTB8B, ZDHHC22, ZFR2, ZNF428
